microRNA set: phosphatidylinositol-mediated signaling (GO:0048015)
Species: Homo sapiens
Database: miEAA, GO Annotations indirect mature

microRNAs (690):
hsa-miR-513a-3p, hsa-miR-1256, hsa-miR-4743-5p, hsa-miR-140-5p, hsa-miR-512-5p, hsa-miR-4456, hsa-miR-4673, hsa-miR-665, hsa-miR-6831-5p, hsa-miR-558, hsa-miR-184, hsa-miR-4710, hsa-miR-133a-3p, hsa-miR-34c-3p, hsa-miR-208b-5p, hsa-miR-519d-3p, hsa-miR-200c-3p, hsa-miR-3160-3p, hsa-miR-6859-5p, hsa-miR-3613-3p, hsa-miR-4273, hsa-miR-4433b-5p, hsa-miR-202-3p, hsa-miR-186-5p, hsa-miR-6768-5p,
hsa-let-7b-5p, hsa-miR-4287, hsa-miR-5003-5p, hsa-miR-548aq-3p, hsa-miR-1233-3p, hsa-miR-4687-5p, hsa-miR-615-3p, hsa-miR-526b-5p, hsa-miR-384, hsa-miR-548ac, hsa-miR-6130, hsa-miR-505-3p, hsa-miR-29b-3p, hsa-miR-128-3p, hsa-miR-6516-5p, hsa-miR-4438, hsa-miR-3616-3p, hsa-miR-1277-5p, hsa-miR-3179, hsa-miR-3662, hsa-miR-3660, hsa-miR-1226-3p, hsa-miR-576-5p, hsa-miR-6779-5p, hsa-miR-4639-3p,
hsa-miR-6777-5p, hsa-miR-6867-5p, hsa-miR-4699-5p, hsa-miR-6876-5p, hsa-miR-6774-5p, hsa-miR-6771-5p, hsa-miR-6817-3p, hsa-miR-4668-3p, hsa-miR-145-5p, hsa-miR-5583-3p, hsa-miR-4653-3p, hsa-miR-605-3p, hsa-miR-27a-3p, hsa-miR-634, hsa-miR-1233-5p, hsa-miR-548ae-3p, hsa-miR-4643, hsa-miR-6733-5p, hsa-miR-885-5p, hsa-miR-562, hsa-let-7i-5p, hsa-miR-3619-3p, hsa-miR-4722-5p, hsa-miR-6847-3p, hsa-miR-6771-3p,
hsa-miR-1200, hsa-miR-3126-5p, hsa-let-7e-5p, hsa-miR-340-5p, hsa-miR-3941, hsa-miR-6079, hsa-miR-4670-3p, hsa-miR-4662a-3p, hsa-miR-129-5p, hsa-miR-3122, hsa-miR-4446-3p, hsa-miR-518c-5p, hsa-miR-4645-5p, hsa-miR-4275, hsa-miR-544a, hsa-miR-504-5p, hsa-miR-4476, hsa-miR-3935, hsa-miR-6797-5p, hsa-miR-99a-5p, hsa-miR-7154-3p, hsa-miR-6824-3p, hsa-miR-6812-5p, hsa-miR-4420, hsa-miR-5697,
hsa-miR-887-5p, hsa-miR-1185-2-3p, hsa-miR-6727-5p, hsa-miR-224-5p, hsa-miR-4487, hsa-miR-4676-5p, hsa-miR-6760-5p, hsa-miR-4632-5p, hsa-miR-15b-3p, hsa-miR-6861-3p, hsa-miR-6808-5p, hsa-miR-6124, hsa-miR-124-3p, hsa-miR-6126, hsa-let-7a-2-3p, hsa-miR-5572, hsa-miR-765, hsa-miR-4310, hsa-miR-191-5p, hsa-miR-199a-3p, hsa-miR-6804-5p, hsa-miR-3611, hsa-miR-6807-5p, hsa-miR-4644, hsa-miR-6894-5p,
hsa-let-7g-3p, hsa-miR-125a-5p, hsa-miR-4463, hsa-miR-1273h-5p, hsa-miR-103a-3p, hsa-miR-542-3p, hsa-miR-4441, hsa-miR-342-5p, hsa-miR-4508, hsa-miR-4727-5p, hsa-miR-5702, hsa-miR-570-3p, hsa-miR-3672, hsa-miR-1468-3p, hsa-miR-1180-3p, hsa-miR-520a-3p, hsa-miR-141-3p, hsa-miR-25-3p, hsa-miR-548bb-3p, hsa-miR-92a-3p, hsa-miR-4709-3p, hsa-miR-573, hsa-miR-541-5p, hsa-miR-6851-5p, hsa-miR-18a-5p,
hsa-miR-1257, hsa-miR-650, hsa-miR-7159-5p, hsa-miR-2682-5p, hsa-miR-2276-3p, hsa-miR-6893-5p, hsa-miR-3194-5p, hsa-miR-877-5p, hsa-miR-629-3p, hsa-miR-6884-3p, hsa-miR-8085, hsa-miR-6513-5p, hsa-miR-6084, hsa-miR-4423-3p, hsa-miR-486-5p, hsa-miR-450a-2-3p, hsa-miR-6765-5p, hsa-miR-455-5p, hsa-miR-6880-5p, hsa-miR-6778-5p, hsa-miR-190a-3p, hsa-miR-1-3p, hsa-miR-1307-3p, hsa-miR-6751-5p, hsa-miR-1914-3p,
hsa-miR-6828-5p, hsa-miR-224-3p, hsa-miR-7977, hsa-miR-3142, hsa-miR-4494, hsa-miR-211-3p, hsa-miR-492, hsa-miR-376c-3p, hsa-miR-142-3p, hsa-miR-6499-3p, hsa-miR-4795-5p, hsa-miR-4668-5p, hsa-miR-7704, hsa-miR-4526, hsa-miR-181b-2-3p, hsa-miR-7978, hsa-miR-6515-5p, hsa-miR-3200-5p, hsa-miR-744-5p, hsa-miR-146b-5p, hsa-miR-3124-3p, hsa-miR-429, hsa-miR-299-3p, hsa-miR-4418, hsa-miR-3609,
hsa-miR-3622b-5p, hsa-miR-125b-5p, hsa-miR-3665, hsa-miR-9500, hsa-miR-4721, hsa-miR-2467-5p, hsa-miR-548at-5p, hsa-miR-302b-3p, hsa-miR-100-5p, hsa-miR-6829-5p, hsa-miR-3529-3p, hsa-miR-502-3p, hsa-miR-208a-5p, hsa-miR-8077, hsa-miR-4761-3p, hsa-miR-6819-5p, hsa-miR-502-5p, hsa-miR-3617-3p, hsa-miR-194-5p, hsa-miR-4649-3p, hsa-miR-548ah-5p, hsa-miR-7156-5p, hsa-miR-372-3p, hsa-miR-550a-5p, hsa-miR-7854-3p,
hsa-miR-378a-3p, hsa-miR-363-5p, hsa-miR-4728-5p, hsa-let-7a-5p, hsa-miR-29a-3p, hsa-miR-6866-3p, hsa-miR-7157-5p, hsa-miR-183-5p, hsa-miR-483-5p, hsa-miR-4664-5p, hsa-miR-4800-5p, hsa-miR-26a-5p, hsa-miR-6875-5p, hsa-miR-3153, hsa-miR-449c-5p, hsa-miR-424-5p, hsa-miR-603, hsa-miR-520b-3p, hsa-miR-548x-3p, hsa-miR-425-3p, hsa-miR-139-5p, hsa-miR-6754-5p, hsa-miR-150-3p, hsa-miR-3125, hsa-miR-33a-3p,
hsa-miR-335-3p, hsa-miR-4480, hsa-miR-5582-3p, hsa-miR-548u, hsa-miR-548z, hsa-miR-6803-5p, hsa-miR-195-5p, hsa-miR-6788-5p, hsa-miR-1271-3p, hsa-miR-223-3p, hsa-miR-5000-5p, hsa-miR-371a-3p, hsa-miR-5571-3p, hsa-miR-4324, hsa-miR-197-3p, hsa-miR-6500-3p, hsa-miR-421, hsa-miR-615-5p, hsa-miR-7110-3p, hsa-miR-3161, hsa-miR-7161-3p, hsa-miR-4271, hsa-miR-548az-5p, hsa-let-7f-5p, hsa-miR-302a-5p,
hsa-miR-4641, hsa-miR-3175, hsa-miR-561-5p, hsa-miR-4665-5p, hsa-miR-122-5p, hsa-miR-1911-3p, hsa-miR-1245b-5p, hsa-miR-182-5p, hsa-miR-3674, hsa-miR-544b, hsa-miR-488-5p, hsa-miR-6883-5p, hsa-miR-6818-5p, hsa-miR-6778-3p, hsa-miR-486-3p, hsa-miR-1224-3p, hsa-miR-4655-5p, hsa-miR-675-3p, hsa-miR-6514-3p, hsa-miR-34b-3p, hsa-miR-548h-3p, hsa-miR-20a-5p, hsa-miR-6762-3p, hsa-miR-4284, hsa-miR-423-5p,
hsa-miR-6512-3p, hsa-miR-5192, hsa-miR-1294, hsa-miR-509-3-5p, hsa-miR-4306, hsa-miR-3975, hsa-miR-4257, hsa-miR-4301, hsa-miR-885-3p, hsa-miR-205-5p, hsa-miR-503-5p, hsa-miR-485-5p, hsa-miR-509-5p, hsa-miR-200b-3p, hsa-miR-5010-5p, hsa-miR-155-5p, hsa-miR-8065, hsa-miR-3148, hsa-miR-520a-5p, hsa-miR-10b-3p, hsa-miR-3929, hsa-miR-133b, hsa-miR-1271-5p, hsa-miR-302b-5p, hsa-miR-302c-3p,
hsa-miR-6739-5p, hsa-miR-324-3p, hsa-miR-6738-3p, hsa-miR-181b-3p, hsa-miR-522-3p, hsa-miR-377-3p, hsa-miR-520c-3p, hsa-miR-203a-3p, hsa-miR-221-5p, hsa-miR-3143, hsa-miR-206, hsa-miR-331-3p, hsa-miR-149-3p, hsa-miR-5090, hsa-miR-4762-5p, hsa-miR-766-5p, hsa-miR-6864-3p, hsa-miR-302e, hsa-miR-5683, hsa-miR-4768-3p, hsa-miR-2467-3p, hsa-miR-6507-5p, hsa-miR-29c-3p, hsa-miR-125b-1-3p, hsa-miR-103a-2-5p,
hsa-miR-7161-5p, hsa-miR-1827, hsa-miR-7855-5p, hsa-miR-548as-3p, hsa-miR-4539, hsa-miR-185-5p, hsa-miR-4651, hsa-miR-3614-5p, hsa-miR-455-3p, hsa-miR-660-3p, hsa-miR-200a-3p, hsa-miR-342-3p, hsa-miR-548am-3p, hsa-miR-4755-3p, hsa-miR-574-5p, hsa-miR-152-3p, hsa-miR-335-5p, hsa-miR-4290, hsa-miR-6791-3p, hsa-miR-4452, hsa-miR-580-3p, hsa-miR-296-5p, hsa-miR-1910-3p, hsa-miR-4711-3p, hsa-miR-181a-5p,
hsa-miR-552-5p, hsa-miR-548d-3p, hsa-miR-5582-5p, hsa-miR-532-3p, hsa-miR-3192-5p, hsa-miR-6734-5p, hsa-miR-30c-2-3p, hsa-miR-3188, hsa-miR-6770-5p, hsa-miR-483-3p, hsa-miR-5193, hsa-miR-4719, hsa-miR-8073, hsa-miR-5093, hsa-miR-196a-5p, hsa-miR-17-5p, hsa-miR-4723-5p, hsa-miR-143-3p, hsa-miR-5584-5p, hsa-miR-671-5p, hsa-miR-628-5p, hsa-miR-548t-5p, hsa-miR-4325, hsa-miR-1281, hsa-miR-6890-3p,
hsa-miR-23b-3p, hsa-miR-1304-3p, hsa-miR-4307, hsa-miR-3919, hsa-miR-6807-3p, hsa-miR-7151-5p, hsa-miR-7850-5p, hsa-miR-30a-5p, hsa-miR-18a-3p, hsa-miR-6785-5p, hsa-miR-1249-3p, hsa-miR-4485-5p, hsa-miR-190b-5p, hsa-miR-516b-5p, hsa-miR-761, hsa-let-7d-5p, hsa-miR-8060, hsa-miR-8068, hsa-miR-3158-5p, hsa-miR-551b-5p, hsa-miR-223-5p, hsa-miR-148b-3p, hsa-miR-181b-5p, hsa-miR-6129, hsa-miR-214-5p,
hsa-miR-567, hsa-miR-4299, hsa-miR-6735-5p, hsa-miR-376a-3p, hsa-miR-1253, hsa-miR-155-3p, hsa-miR-4270, hsa-miR-511-3p, hsa-miR-6753-5p, hsa-miR-6873-3p, hsa-miR-34a-5p, hsa-miR-369-3p, hsa-miR-3619-5p, hsa-miR-4717-3p, hsa-miR-6834-5p, hsa-miR-4766-5p, hsa-miR-4525, hsa-miR-21-5p, hsa-let-7g-5p, hsa-miR-6858-3p, hsa-miR-1275, hsa-miR-28-5p, hsa-miR-500b-5p, hsa-miR-30c-5p, hsa-miR-599,
hsa-miR-4802-3p, hsa-miR-339-5p, hsa-miR-7106-5p, hsa-miR-608, hsa-miR-6832-3p, hsa-miR-7847-3p, hsa-miR-138-5p, hsa-miR-16-5p, hsa-miR-4753-3p, hsa-miR-5001-3p, hsa-miR-4701-5p, hsa-miR-6780a-5p, hsa-miR-4694-3p, hsa-miR-7-1-3p, hsa-miR-627-5p, hsa-miR-6731-5p, hsa-miR-432-5p, hsa-miR-6777-3p, hsa-miR-8084, hsa-miR-5586-3p, hsa-miR-302a-3p, hsa-miR-8053, hsa-miR-4635, hsa-miR-3646, hsa-miR-548q,
hsa-miR-1288-5p, hsa-miR-329-3p, hsa-miR-1226-5p, hsa-miR-9-5p, hsa-miR-6739-3p, hsa-miR-659-5p, hsa-miR-17-3p, hsa-miR-6838-5p, hsa-miR-3916, hsa-miR-500a-5p, hsa-miR-1913, hsa-miR-6511a-5p, hsa-miR-1249-5p, hsa-miR-3180-5p, hsa-miR-4500, hsa-miR-4688, hsa-miR-4511, hsa-miR-7851-3p, hsa-miR-222-3p, hsa-miR-7113-3p, hsa-miR-24-3p, hsa-miR-130a-3p, hsa-miR-106b-5p, hsa-miR-3927-3p, hsa-miR-3606-3p,
hsa-miR-584-3p, hsa-miR-8081, hsa-miR-3978, hsa-miR-525-5p, hsa-miR-3689a-3p, hsa-miR-98-5p, hsa-miR-451b, hsa-miR-1298-5p, hsa-miR-670-3p, hsa-miR-4638-5p, hsa-miR-588, hsa-miR-6794-3p, hsa-miR-18b-5p, hsa-miR-3663-5p, hsa-miR-6840-3p, hsa-miR-6127, hsa-miR-6717-5p, hsa-miR-6745, hsa-miR-4458, hsa-miR-7111-5p, hsa-miR-6086, hsa-miR-3202, hsa-miR-520d-3p, hsa-miR-375-3p, hsa-miR-7853-5p,
hsa-miR-5692a, hsa-miR-7160-5p, hsa-miR-320a-3p, hsa-miR-4772-3p, hsa-miR-6879-5p, hsa-miR-130b-5p, hsa-miR-383-5p, hsa-miR-3197, hsa-miR-328-3p, hsa-miR-8485, hsa-miR-3157-5p, hsa-miR-3612, hsa-miR-4789-3p, hsa-miR-130b-3p, hsa-miR-6737-5p, hsa-miR-188-3p, hsa-miR-6743-5p, hsa-miR-6133, hsa-miR-412-3p, hsa-miR-6890-5p, hsa-miR-4789-5p, hsa-miR-107, hsa-miR-484, hsa-miR-548ah-3p, hsa-miR-6870-5p,
hsa-miR-215-5p, hsa-miR-34a-3p, hsa-miR-105-5p, hsa-miR-4693-3p, hsa-miR-1305, hsa-miR-4703-3p, hsa-miR-6849-3p, hsa-miR-149-5p, hsa-miR-30c-1-3p, hsa-miR-4433a-5p, hsa-miR-297, hsa-miR-5087, hsa-miR-625-5p, hsa-miR-217-5p, hsa-miR-3913-5p, hsa-miR-520e-3p, hsa-miR-30b-3p, hsa-miR-4493, hsa-miR-377-5p, hsa-miR-583, hsa-miR-29b-2-5p, hsa-miR-6746-5p, hsa-miR-93-5p, hsa-miR-4436b-3p, hsa-miR-302c-5p,
hsa-miR-145-3p, hsa-miR-10a-5p, hsa-miR-186-3p, hsa-miR-6740-5p, hsa-miR-4716-5p, hsa-miR-497-5p, hsa-miR-6720-5p, hsa-miR-192-5p, hsa-miR-15b-5p, hsa-miR-744-3p, hsa-miR-99b-5p, hsa-miR-3154, hsa-miR-6799-5p, hsa-miR-6715b-5p, hsa-miR-7843-5p, hsa-miR-4277, hsa-miR-3677-5p, hsa-miR-937-5p, hsa-miR-211-5p, hsa-miR-218-5p, hsa-miR-3163, hsa-miR-188-5p, hsa-miR-30b-5p, hsa-miR-6732-3p, hsa-miR-6788-3p,
hsa-miR-6775-5p, hsa-miR-3616-5p, hsa-miR-550b-2-5p, hsa-miR-501-3p, hsa-miR-214-3p, hsa-miR-450a-1-3p, hsa-miR-3689c, hsa-miR-4680-3p, hsa-miR-190a-5p, hsa-miR-3191-5p, hsa-miR-302d-5p, hsa-miR-3065-5p, hsa-miR-6749-3p, hsa-miR-5579-5p, hsa-miR-635, hsa-miR-508-5p, hsa-miR-6741-3p, hsa-miR-26b-5p, hsa-miR-539-5p, hsa-miR-4478, hsa-let-7c-5p, hsa-miR-6719-3p, hsa-miR-20b-5p, hsa-miR-767-5p, hsa-miR-5698,
hsa-miR-362-3p, hsa-miR-513c-3p, hsa-miR-548aj-3p, hsa-miR-362-5p, hsa-miR-3156-3p, hsa-miR-138-2-3p, hsa-miR-8075, hsa-miR-4776-5p, hsa-miR-296-3p, hsa-miR-4510, hsa-miR-494-3p, hsa-miR-373-3p, hsa-miR-548c-3p, hsa-miR-96-5p, hsa-miR-6811-3p, hsa-miR-6757-3p, hsa-miR-3689d, hsa-miR-5011-5p, hsa-miR-34b-5p, hsa-miR-5589-3p, hsa-miR-198, hsa-miR-577, hsa-miR-204-5p, hsa-miR-877-3p, hsa-miR-6764-3p,
hsa-miR-490-3p, hsa-miR-6747-5p, hsa-miR-6730-3p, hsa-miR-575, hsa-miR-4535, hsa-miR-4269, hsa-miR-466, hsa-miR-651-3p, hsa-miR-6884-5p, hsa-miR-3689b-3p, hsa-miR-7109-5p, hsa-miR-34c-5p, hsa-miR-659-3p, hsa-miR-6829-3p, hsa-miR-3685, hsa-miR-7-5p, hsa-miR-5681a, hsa-miR-10a-3p, hsa-miR-15a-5p, hsa-miR-548n, hsa-miR-6885-3p, hsa-miR-125b-2-3p, hsa-miR-22-3p, hsa-miR-4260, hsa-miR-6875-3p,
hsa-miR-548j-3p, hsa-miR-6134, hsa-miR-630, hsa-miR-139-3p, hsa-miR-6726-3p, hsa-miR-4294, hsa-miR-597-5p, hsa-miR-298, hsa-miR-302d-3p, hsa-miR-8071, hsa-miR-940, hsa-miR-550a-3-5p, hsa-miR-448, hsa-miR-4530, hsa-miR-592
